Chromosome Location hg19
Organism: Homo sapiens
Source: Enrichr
Each entry lists genes lying in a chromosome band.

UGT2B10, UGT2B15, YTHDC1, UGT2B17, UGT2A3, TMPRSS11E (chr4 ctg9 hap1)
LOC102723360, LOC102724843, LOC102724219, LOC389831, LOC102724951 (chr7 gl000195 random)
